# Holoprosencephaly 13, X-linked

Organism: Caenorhabditis elegans
Source: Alliance of Genome Resources disease annotations
Evidence codes: IEA electronic annotation

A holoprosencephaly characterized by midline developmental defects that mainly affect the brain and craniofacial structure that has material basis in heterozygous mutation in the STAG2 gene on chromosome Xq25.

Associated genes (1):
- scc-3 (Cohesin subunit scc-3): implicated via orthology, IEA based on STAG2 (Hsa)

Identifier: DOID:0060954
Synonyms: Holoprosencephaly 13; HPE13
Parent terms: is a X-linked dominant disease; is a X-linked recessive disease; is a holoprosencephaly
